TGM5 (Homo sapiens): relations recorded in curated interaction databases

TGM5 interacts with ALDH3A1 (BioGRID) [PMID 33961781]; ATP6AP2 (BioGRID) [PMID 33961781]; CASP6 (IntAct) [PMID 32814053]; CCDC51 (IntAct/BioGRID) [PMID 26186194, 28514442, 33961781]; DOCK7 (IntAct/BioGRID) [PMID 28514442]; EIF4E2 (IntAct/BioGRID) [PMID 28514442]; ESR2 (BioGRID) [PMID 29509190]; FTH1 (IntAct/BioGRID) [PMID 28514442, 33961781]; GOT1 (BioGRID) [PMID 33961781]; GRB7 (IntAct/BioGRID) [PMID 32296183]; HIP1 (IntAct) [PMID 32814053]; INTS14 (IntAct/BioGRID) [PMID 28514442, 33961781]; KANK2 (IntAct/BioGRID) [PMID 32296183]; LAMP2 (IntAct) [PMID 32814053]; LARP4 (IntAct/BioGRID) [PMID 32296183]; LGALS7 (IntAct/BioGRID) [PMID 32296183]; LGALS7B (IntAct/BioGRID) [PMID 32296183]; NEK8 (IntAct/BioGRID) [PMID 32707033]; NHLRC2 (BioGRID) [PMID 31594818]; PDZD11 (IntAct/BioGRID) [PMID 28514442, 33961781]; PEAK1 (BioGRID) [PMID 33961781]; POLR1F (IntAct/BioGRID) [PMID 28514442]; PRPF40A (IntAct) [PMID 32814053]; PRSS16 (BioGRID) [PMID 33961781]; RBM41 (IntAct/BioGRID) [PMID 32296183].
TGM5 interacts with RFTN1 (IntAct/BioGRID) [PMID 28514442, 33961781]; RIPK1 (BioGRID) [PMID 33961781]; SOX2 (BioGRID) [PMID 34732716]; SPICE1 (IntAct/BioGRID) [PMID 28514442, 33961781]; STX17 (BioGRID) [PMID 33961781]; UBB (IntAct/BioGRID) [PMID 28514442, 33961781]; ZC3HC1 (BioGRID) [PMID 33961781]; ZNHIT6 (IntAct/BioGRID) [PMID 28514442, 33961781].